Organism: Bos taurus
Source: Gene Ontology annotations
Aspect: biological process
Evidence codes: IEA electronic annotation; ISS sequence or structural similarity

Genes annotated directly (4):
- LOC783879 (glutathione S-transferase mu 1): involved in, IEA
- MTARC1 (mitochondrial amidoxime reducing component 1): involved in, IEA
- MTARC2 (mitochondrial amidoxime reducing component 2): involved in, IEA
- TST (thiosulfate sulfurtransferase): involved in, ISS (has input hydrogen cyanide)

GO term: cellular detoxification of nitrogen compound
Any cellular process that reduces or removes the toxicity of nitrogenous compounds which are dangerous or toxic. This includes the aerobic conversion of toxic compounds to harmless substances.
Identifier: GO:0070458
Synonyms: cellular detoxification of nitrogenous compound
Parent terms: is a detoxification of nitrogen compound; is a cellular detoxification; part of cellular response to stress
